# regulation of tumor necrosis factor production

Organism: Homo sapiens
Source: Gene Ontology annotations
Aspect: biological process
Evidence codes: IDA direct assay; IEA electronic annotation; IGI genetic interaction; IMP mutant phenotype; ISS sequence or structural similarity

Any process that modulates the frequency, rate or extent of tumor necrosis factor production.

Genes annotated directly (8):
- CD47 (CD47 molecule): involved in, IMP (occurs in dendritic cell) PMID:11509594
- CX3CR1 (C-X3-C motif chemokine receptor 1): involved in, ISS (occurs in microglial cell; part of cellular response to lipopolysaccharide); IEA
- FOXP1 (forkhead box P1): involved in, IDA PMID:18799727
- LTF (lactotransferrin): involved in, IDA (occurs in fibroblast) PMID:20345905
- MAPKAPK2 (MAPK activated protein kinase 2): involved in, IDA PMID:15014438; IEA
- MIR361 (microRNA 361): involved in, IDA (occurs in macrophage derived foam cell) PMID:28444107
- SIRPA (signal regulatory protein alpha): involved in, IGI with CD47 (occurs in dendritic cell) PMID:11509594; ISS (occurs in macrophage; part of cellular response to lipopolysaccharide)
- ZFP36 (ZFP36 zinc finger CCCH-type): involved in, IDA PMID:15014438

Further genes annotated to more specific terms (181):
FCGR3A, THBS1, PSMB9, IL12B, TLR6, LPL, LILRB1, MIR920, PSMA7, FCGR1BP, FADD, C5AR2, PSMB2, ARHGEF2, NFKBIL1, SYT11, GSTP1, CCL19, OAS3, PSMA5, TGFB1, SPN, IL27RA, LILRA4, ARRB2,
FCGR2B, PSMA2, MIR130A, MIR27B, NOD2, C1QTNF4, NRDC, ZC3H12A, FZD5, JAK2, FCGR2C, DDT, PSMB3, RIPK2, MIR140, CIDEA, VSIR, PSMB10, TLR9, LILRA2, GHSR, MIR101-1, CHRNA7, MIR206, NOD1,
IL4, TWIST1, IFNG, OAS2, CLEC4A, IL1A, DICER1, HMGB1, GHRL, GPNMB, ABCC8, HAVCR2, AZU1, CLU, HMGB1P1, MIR105-1, MIR195, IGF1, HLA-E, RIGI, CD14, SPHK2, PSMB1, ADAM10, DHX9,
IL10, CCR2, IFNGR1, MIR144, MC1R, BPI, LBP, TYROBP, CACTIN, MIR181A2, LILRB4, TLR4, TLR2, TLR1, MIR149, BTK, PSMB8, LILRA5, STAT3, MIR708, MIR185, PTPN11, FXR1, IRAK3, LGALS9,
TNFAIP3, ORM1, LY96, MIR125B1, ERRFI1, MAVS, MIR488, FCGR1A, ADAM17, SLAMF1, CYBB, ARG2, AGER, PTPN22, RAD21, TNFRSF8, IL23A, CD24, MIR98, TSPO, CAMP, PSMA1, ORM2, IL6, APP,
PTPN6, EPHB2, ELF4, PF4, CLEC7A, CX3CL1, TLR3, SETD4, AKAP12, CYBA, PYCARD, RIPK1, FRMD8, IL17A, ILRUN, WNT5A, PSMA6, IL37, FCGR2A, HSPB1, SYK, PTPRJ, ARID5A, PSEN1, GAS6,
LRRK2, PLCG2, POMC, OAS1, SELENOS, ISL1, MIF, PSMA4, CD2, PSMB4, MIR657, IL33, LEP, CD33, SELENOK, DEFB114, TIRAP, RARA, MMP8, IFIH1, MIR132, NR1H4, PSMA3, MIR204, AKAP8,
CCL3, NLRC3, PTPRC, ADIPOQ, ARFGEF2, TREM2

Identifier: GO:0032680
Synonyms: regulation of cachectin production; regulation of TNF production; regulation of TNF-alpha production; regulation of tumor necrosis factor-alpha production
Parent terms: is a regulation of tumor necrosis factor superfamily cytokine production
Regulates: regulates tumor necrosis factor production
Child terms with annotated genes: negative regulation of tumor necrosis factor production (73); positive regulation of tumor necrosis factor production (115)
